GO term: pyramidal neuron differentiation
Species: Bos taurus
Database: Gene Ontology annotations
Description: The process in which a neuroblast or one of its progeny commits to a pyramidal neuron fate, migrates from the ventricular zone to the appropriate layer in the cortex and develops into a mature neuron.
Identifier: GO:0021859
Parent terms: is a central nervous system neuron differentiation
Child terms with annotated genes: pyramidal neuron development (1)
Aspect: biological process
Evidence codes: IEA electronic annotation

Genes annotated directly (1):
- TUBA1A (tubulin, alpha 1a): involved in, IEA

Further genes annotated to more specific terms (1):
- UQCRQ (ubiquinol-cytochrome c reductase complex III subunit VII)
